# uniplex complex

Organism: Drosophila melanogaster
Source: Gene Ontology annotations
Aspect: cellular component
Evidence codes: IBA biological aspect of ancestor; IEA electronic annotation; ISM sequence model; ISS sequence or structural similarity; NAS non-traceable author statement; TAS traceable author statement

A calcium channel complex in the mitochondrial inner membrane capable of highly-selective calcium channel activity. Its components include the EF-hand-containing proteins mitochondrial calcium uptake 1 (MICU1) and MICU2, the pore-forming subunit mitochondrial calcium uniporter (MCU) and its paralog MCUb, and the MCU regulator EMRE.

Genes annotated directly (5):
- CG4704 (uncharacterized protein): part of, IBA
- EMRE (Essential MCU regulator): part of, NAS PMID:31042479; TAS PMID:31042479; IEA; ISS; 1 more
- MCU (Mitochondrial calcium uniporter): part of, NAS PMID:31042479; TAS PMID:31042479; ISS; IBA
- MICU1 (Mitochondrial calcium uptake 1): part of, NAS PMID:31042479; TAS PMID:31042479; ISS; IBA
- MICU3 (Mitochondrial calcium uptake 3): part of, NAS PMID:31042479; TAS PMID:31042479; IBA

Shown not to apply (1):
- CG43321 (uncharacterized protein): part of, ISM

Identifier: GO:1990246
Synonyms: mitochondrial uniporter complex; mitochondrial uniporter holocomplex
Parent terms: is a calcium channel complex; is a inner mitochondrial membrane protein complex
